# EGR4 (early growth response 4)

Organism: Homo sapiens
Source: LncTarD

Positively regulated targets (1):
- ZNF205-AS1 (ZNF205 antisense RNA 1): Non-small cell lung cancer, interact with mRNA, cell growth(+); PMID 30556283
